Organism: Homo sapiens
Source: miEAA, miRTarBase mature

microRNAs (1):
hsa-miR-296-3p

microRNA set: RPUSD3
